ZNF607
Homo sapiens, miEAA, miRTarBase mature

microRNAs (81):
hsa-miR-106a-3p, hsa-miR-1273h-5p, hsa-miR-1295a, hsa-miR-133a-5p, hsa-miR-138-5p, hsa-miR-143-3p, hsa-miR-147b-3p, hsa-miR-1827, hsa-miR-210-3p, hsa-miR-25-3p, hsa-miR-2681-3p, hsa-miR-3065-5p, hsa-miR-30b-3p, hsa-miR-30c-1-3p, hsa-miR-30c-2-3p, hsa-miR-3192-5p, hsa-miR-32-5p, hsa-miR-320a-3p, hsa-miR-320e, hsa-miR-331-3p, hsa-miR-3529-3p, hsa-miR-3614-5p, hsa-miR-363-3p, hsa-miR-367-3p, hsa-miR-3689a-3p,
hsa-miR-3689b-3p, hsa-miR-3689c, hsa-miR-381-5p, hsa-miR-3912-5p, hsa-miR-4252, hsa-miR-4299, hsa-miR-4537, hsa-miR-4649-3p, hsa-miR-4684-3p, hsa-miR-4691-3p, hsa-miR-4699-5p, hsa-miR-4701-5p, hsa-miR-4708-5p, hsa-miR-4722-5p, hsa-miR-4737, hsa-miR-4747-3p, hsa-miR-4770, hsa-miR-485-5p, hsa-miR-490-3p, hsa-miR-5186, hsa-miR-548ae-3p, hsa-miR-548ah-3p, hsa-miR-548aj-3p, hsa-miR-548am-3p, hsa-miR-548aq-3p,
hsa-miR-548at-5p, hsa-miR-548j-3p, hsa-miR-548x-3p, hsa-miR-5694, hsa-miR-5704, hsa-miR-5707, hsa-miR-588, hsa-miR-6088, hsa-miR-6131, hsa-miR-6499-3p, hsa-miR-6500-3p, hsa-miR-656-3p, hsa-miR-658, hsa-miR-665, hsa-miR-6779-5p, hsa-miR-6780a-5p, hsa-miR-6788-5p, hsa-miR-6808-5p, hsa-miR-6851-3p, hsa-miR-6854-3p, hsa-miR-6884-5p, hsa-miR-6893-5p, hsa-miR-7112-3p, hsa-miR-7160-5p, hsa-miR-7851-3p,
hsa-miR-887-5p, hsa-miR-890, hsa-miR-92a-3p, hsa-miR-92b-3p, hsa-miR-938, hsa-miR-940
